# decreased circulating potassium level

Organism: Mus musculus (genes given as human orthologs)
Source: Harmonizome dataset MPO Gene-Phenotype Associations
Set type: phenotype
Association: gene-phenotype associations from phenotyping studies of knockout mice
Measurement: association by various assays depending on phenotype

less than the normal concentration in the blood of this alkaline metallic element, the most abundant intracellular ion; anomalies in the extracellular (circulating) concentration have important implications for the function of excitable tissues, such as nerve and muscle (Mammalian Phenotype Ontology, MP_0005628)

Genes (24):
ATP12A, ATP6V0A4, BSND, CASQ2, CYB561, CYFIP2, CYP11B1, CYP11B2, HNF4A, HSD11B2, IFT20, KCNJ12, KEL, LIX1L, LOC102723475, PHEX, PHTF2, RHCG, SCNN1B, SLC26A3, STK39, TGFB1, USH1C, WNK4

Link: http://www.informatics.jax.org/searches/Phat.cgi?id=MP:0005628
